Compounds and their targets, Probes & Drugs
Organism: Homo sapiens
Each line gives the genes, then the name.

OPRM1 (cellular pActivity 6.41) -> PD093283
OPRM1 (cellular pActivity 6.41); OPRD1 (cellular pActivity 5.55); OPRK1 (cellular pActivity 9.22) -> SALVINORIN B METHOXYMETHYL ETHER
OPRM1 (cellular pActivity 6.44) -> codeinone
OPRM1 (cellular pActivity 6.44) -> Ac-L-Phe-D-trp-L-Phe-D-pro-NH2
OPRM1 (cellular pActivity 6.47) -> Ac-D-pro-L-Phe-D-trp-L-Phe-NH2
OPRM1 (cellular pActivity 6.55) -> ORIPAVINE
OPRM1 (cellular pActivity 6.64); OPRK1 (cellular pActivity 6.48); OPRL1 (cellular pActivity 5.94) -> PD180767
OPRM1 (cellular pActivity 6.67) -> Orphine
OPRM1 (cellular pActivity 6.7) -> PD133124
OPRM1 (cellular pActivity 6.72); OPRK1 (cellular pActivity 6.42) -> PD180368
OPRM1 (cellular pActivity 6.76); CNR2 (cellular pActivity 6.7) -> CBDB
OPRM1 (cellular pActivity 6.77) -> Fluorphine
OPRM1 (cellular pActivity 6.77); OPRK1 (cellular pActivity 7.18) -> C[L-Tyr(OMe)-D-pro-L-Phe-D-trp]
OPRM1 (cellular pActivity 6.8) -> PD133126
OPRM1 (cellular pActivity 6.82) -> PD133110
OPRM1 (cellular pActivity 6.9) -> YGWFL-NH2
OPRM1 (cellular pActivity 6.96) -> CORYNOXINE B
OPRM1 (cellular pActivity 7.02) -> PD133112
OPRM1 (cellular pActivity 7.05) -> Cannabidiol dimethyl ether
OPRM1 (cellular pActivity 7.14) -> YPWA-NH2
OPRM1 (cellular pActivity 7.2) -> morphinone
OPRM1 (cellular pActivity 7.22); OPRK1 (cellular pActivity 6.24) -> PD241335
OPRM1 (cellular pActivity 7.24); OPRL1 (antagonist; biochemical pActivity 9.35; cellular pActivity 9.6) -> SB-612111
OPRM1 (cellular pActivity 7.27) -> Chlorphine
OPRM1 (cellular pActivity 7.4); OPRD1 (cellular pActivity 5.47); OPRK1 (cellular pActivity 7.7) -> C[L-Phe-D-pro-L-mTyr-D-trp]
OPRM1 (cellular pActivity 7.4); OPRK1 (cellular pActivity 6.85) -> PD241475
OPRM1 (cellular pActivity 7.43) -> Ac-YGGFL-NH2
OPRM1 (cellular pActivity 7.45); OPRD1 (cellular pActivity 6.68); OPRK1 (cellular pActivity 9.25) -> LY2444296
OPRM1 (cellular pActivity 7.48) -> Methoxyorphine
OPRM1 (cellular pActivity 7.5) -> PD133118
OPRM1 (cellular pActivity 7.5); OPRD1 (cellular pActivity 6.6); OPRK1 (cellular pActivity 9.21) -> LY2795050
OPRM1 (cellular pActivity 7.51); OPRK1 (cellular pActivity 7.1) -> PD241352
OPRM1 (cellular pActivity 7.52) -> PD241290
OPRM1 (cellular pActivity 7.56) -> YGGWL-NH2
OPRM1 (cellular pActivity 7.59); OPRD1 (cellular pActivity 6.82); OPRK1 (cellular pActivity 9.14) -> LY2795050
OPRM1 (cellular pActivity 7.74); OPRK1 (cellular pActivity 7.14); OPRD1 (cellular pActivity 6.39) -> PD092754
OPRM1 (cellular pActivity 7.79) -> CORYNOXINE
OPRM1 (cellular pActivity 7.92); OPRD1 (cellular pActivity 6.79); OPRK1 (cellular pActivity 6.93) -> PD092746
OPRM1 (cellular pActivity 7.93); OPRK1 (cellular pActivity 6.97); OPRD1 (cellular pActivity 6.73) -> PD092744
OPRM1 (cellular pActivity 8.0) -> PD133128
